Organism: Homo sapiens
Source: Probes & Drugs

Targets (15):
- TUBA4A (tubulin alpha 4a): biochemical pActivity 7.85
- TUBA1A (tubulin alpha 1a): biochemical pActivity 7.85
- TUBA3C (tubulin alpha 3c): biochemical pActivity 7.85
- TUBB6 (tubulin beta 6 class V): biochemical pActivity 7.85
- TUBB1 (tubulin beta 1 class VI): biochemical pActivity 7.85
- TUBB4A (tubulin beta 4A class IVa): biochemical pActivity 7.85
- TUBB (tubulin beta class I): biochemical pActivity 7.85
- TUBB2A (tubulin beta 2A class IIa): biochemical pActivity 7.85
- TUBB8 (tubulin beta 8 class VIII): biochemical pActivity 7.85
- TUBA1B (tubulin alpha 1b): biochemical pActivity 7.85
- TUBB2B (tubulin beta 2B class IIb): biochemical pActivity 7.85
- TUBB3 (tubulin beta 3 class III): biochemical pActivity 7.85
- TUBA1C (tubulin alpha 1c): biochemical pActivity 7.85
- TUBB4B (tubulin beta 4B class IVb): biochemical pActivity 7.85
- TUBA3E (tubulin alpha 3e): biochemical pActivity 7.85

Compound: MAYTANSINE
